GO term: mitochondrial tRNA modification
Species: Drosophila melanogaster
Database: Gene Ontology annotations
Description: The covalent alteration of one or more nucleotides within a mitochondrial tRNA molecule to produce a mitochondrial tRNA molecule with a sequence that differs from that coded genetically.
Identifier: GO:0070900
Parent terms: is a tRNA modification; is a mitochondrial tRNA processing; is a mitochondrial RNA modification
Child terms with annotated genes: mitochondrial tRNA wobble uridine modification (3); mitochondrial tRNA methylation (2); mitochondrial tRNA pseudouridine synthesis (2); mitochondrial tRNA thio-modification (2); mitochondrial tRNA threonylcarbamoyladenosine modification (1)
Aspect: biological process
Evidence codes: IBA biological aspect of ancestor; ISS sequence or structural similarity

Genes annotated directly (2):
- CG31381 (uncharacterized protein): involved in, ISS
- CG6345 (uncharacterized protein): involved in, IBA

Further genes annotated to more specific terms (9):
- CG18528 (uncharacterized protein)
- CG3021 (uncharacterized protein)
- CG32281 (uncharacterized protein)
- CG4610 (uncharacterized protein)
- CG7849 (uncharacterized protein)
- Nfs1 (Nfs1 cysteine desulfurase)
- Pus1 (Pseudouridine synthase 1)
- rswl (roswell)
- Tcs4 (Threonyl-carbamoyl synthesis 4)
